# CTR9 (CTR9 component of Paf1/RNA polymerase II complex)

Organism: Homo sapiens
Source: RegNetwork

Targets (3):
BLK CNTNAP2 SMAD9
